# L3MBTL3 (L3MBTL histone methyl-lysine binding protein 3)

Organism: Homo sapiens
Source: ChEA3 tissue library, brain
Content: genes co-expressed with the factor in samples of this tissue

Co-expressed genes (300):
DHX33 KNTC1 MTCYBP11 REXO1L8P PGBD4P8 OR3A5P RP11-560L11.1 KRT18P44 RP11-629P16.1 CTB-180A7.8 AZIN1 C9orf78 GARIN3 RFC4 NF1P2 PTBP2 STAU2 NCBP2 RP11-167N4.4 RBBP4 WTAP ZNF286A RAD52 SLC5A1 TRA2A
CHMP1AP1 RP11-668G10.2 HAS3 SRSF10 CNEP1R1 AC004076.7 HTN1 PSME1 ZSCAN16 TECRL SPATA31F3 UGT2A1 COLEC11 PDK1 AKAP13 PARD6B RP11-153M7.3 FCAR ADH4 EIF4E CXADR KLHL28 RP11-526A4.1 HNRNPH1 CPN2
H3-3B TCF23 BAG4 CTD-2554C21.2 GALR1 FKBP14 EIF2S3 SHOC1 ALG10B CLK1 SLFN12L TOB1 RP11-749H20.3 NUP155 FANCL PTPN7 C1orf56 MAPK1IP1L OCLN CH17-472G23.2 OTUD6A STRN3 ARHGAP15 ENAH SRSF6
PDE6A TMPRSS4 ATRX REST IKZF3 CSNK1A1 PRELID3B FGF9 TOGARAM2 CASP2 LIX1 RP11-572P18.1 MDM4 REXO1L1P PHIP G6PC1 PAFAH1B2 AC079780.3 ADNP THOC2 LDHAL6CP SAR1A MTPAP RANBP17 LCLAT1
RAP2B OLA1P3 MIER1 ITGB3BP SET MRPL42 SPATA1 MLLT10 NANOG IL12RB1 TMEM209 C6orf163 FAM76A RP11-455G16.1 IYD ANKRD20A19P ANKRD10 DCLRE1C GLYATL1P2 CRACR2A EPHA1 TP53BP1 ARID2 KCNE4 HSD17B2
AMD1P4 PARP15 LYL1 FAM151B ERVMER34-1 THUMPD1 C4BPB RP4-635E18.9 DELEC1 DUOX2 CAPZA1 TTC39C LINC02898 MAP1B RP11-109N23.5 NLRP12 TMEM33 RP11-169L17.3 RP5-1000K24.2 CTD-2557P19.4 RO60 THRAP3 SIGLEC11 TEX35 PCDHA4
ZC3H11D PIAS1 SBNO1 POTEC NXNL2 HTN3 LY9 PPIP5K2 TEX13C GLYATL1 MORF4L1 ZNF492 MTF2 ZNF292 AC110754.3 WEE1 NCMAP RBM6 AP000705.8 MMP16 RP11-484L7.2 ZIC2 GABPB2 RBPJ LDHB
CFAP69 CYSLTR1 FANCM NBEAP1 RP11-307A17.2 KLF8 DPY19L2 SOX11 TPH2 KIR3DX1 ZNF518B ZNF716 MYOM3 RBBP4P1 NUDT19 IGDCC4 SPN CDON AP002962.1 OR4A14P PINLYP NUDT16L2P KLRK1 CSPG4P13 TAS2R4
SLC30A2 ZNF250 DNM1P46 GADL1 ZNF486 KIAA0825 NIBAN3 ARL17B RP11-568K15.1 ZNF286B TSPAN6 TOR1AIP2 FBXO24 PLIN5 SACK1F FLRT3 N4BP2 PSMC6 ZNF738 EFCAB3 SKIDA1 FAM117B RP11-809N15.3 SDR42E1 ALPK1
SRP9 FOXG1 CTC-359D24.3 GCSAML HTRA4 RP11-490K7.4 CNOT9 ETNK1 IAH1 CRX ARF6 NOL8 RP11-386I23.1 ACSM3 ORC4 RDH16 CFAP107 SHISAL2A SYNE2 MEIOC WDR36 PATE4 NUP107 GSG1 HCAR1
ATP8B3 TGFBR1 ERO1A STAG3L3 CENPK ZNF891 GOLGA6L9 PKD1L2 ACSM2B TCAF2 ACSM2A ADGRF1 SINHCAF DPYSL2 APELA AGO1 EEF1A1P6 CCNT2 ZNF969P DAAM1 CCDC14 IRAK1BP1 RP11-175B9.2 RP11-268I9.1 CHP1
UBE2Q2P2 SPATA6L XRRA1 LA16C-60G3.7 TIA1 SMC3 C1orf167 TIGD1 UGT1A1 SERINC5 CIROZ ARRDC3 RP11-641C17.2 KLRD1 WNK3 CTD-2349B8.1 PCLAF BHMT2 CYP1A2 BCL10 RP11-820K3.3 PGGT1B MMS22L SYCP1 AASS
